# GO0060071 wnt receptor signaling pathway planar cell polarity pathway

Organism: Mus musculus
Source: miEAA, miRWalk GO mature

microRNAs (11):
- mmu-miR-223-3p
- mmu-miR-7b-5p
- mmu-miR-124-3p
- mmu-miR-181a-5p
- mmu-miR-19b-3p
- mmu-miR-9-5p
- mmu-miR-301b-3p
- mmu-miR-15a-5p
- mmu-miR-340-5p
- mmu-miR-194-5p
- mmu-miR-324-3p
